Organism: Canis lupus familiaris
Source: Gene Ontology annotations
Aspect: cellular component
Evidence codes: IEA electronic annotation

Genes annotated directly (2):
- CCNA1: part of, IEA
- CDK2: part of, IEA

GO term: cyclin A1-CDK2 complex
A protein complex consisting of cyclin A1 and cyclin-dependent kinase 2 (CDK2). Cyclins are characterized by periodicity in protein abundance throughout the cell cycle. Cyclin-dependent kinases represent a family of serine/threonine protein kinases that become active upon binding to a cyclin regulatory partner.
Identifier: GO:0097123
Parent terms: is a cyclin-dependent protein kinase holoenzyme complex
